Disease: Usher syndrome
Species: Danio rerio
Database: Alliance of Genome Resources disease annotations
Description: A syndrome characterized by a combination of hearing loss and visual impairment.
Identifier: DOID:0050439
Synonyms: dystrophia retinae pigmentosa dysostosis syndrome; Graefe Usher syndrome; Hallgren syndrome; retinitis pigmentosa and congenital deafness; Usher's syndrome
Parent terms: is a autosomal recessive disease; is a sensorineural hearing loss; is a retinitis pigmentosa; is a syndrome; is a Deaf-Blind Disorders
Child terms with annotated genes: Usher syndrome type 1 (10); Usher syndrome type 2 (7); Usher syndrome type 3 (2)
Evidence codes: IEA electronic annotation; TAS traceable author statement

Associated genes (4):
- arsg (arylsulfatase G): implicated via orthology, IEA based on ARSG (Hsa)
- clrn1 (clarin 1): implicated, TAS (cwr1002) PMID:26180195; TAS (cwr1001) PMID:26180195; TAS (cwr1003) PMID:26180195; 1 more
- ush1c (Usher syndrome 1C): implicated, TAS (fh293) PMID:21757509; TAS PMID:21757509 | implicated via orthology, IEA based on USH1C (Hsa)
- ush2a (Usher syndrome 2A (autosomal recessive, mild)): implicated via orthology, IEA based on USH2A (Hsa)

Further genes annotated to more specific terms (16):
adgrv1 cdh23 cib2 espn hars myo7aa myo7ab pcdh15a pcdh15b pdzd7a pdzd7b slc4a7 ush1ga ush1gb whrna whrnb
